# TG(22:1(13Z)/18:3(9Z,12Z,15Z)/18:2(9Z,12Z))

Organism: Homo sapiens
Source: Harmonizome dataset HMDB Metabolites of Enzymes
Set type: metabolite
Association: protein-metabolite associations by manual literature curation
Measurement: association by literature curation

Genes (34):
- LIPE (lipase E, hormone sensitive type)
- CEL (carboxyl ester lipase)
- CES1 (carboxylesterase 1)
- LIPF (lipase F, gastric type)
- APOE (apolipoprotein E)
- LIPC (lipase C, hepatic type)
- MTTP (microsomal triglyceride transfer protein)
- PNPLA4 (patatin like domain 4, phospholipase and triacylglycerol lipase)
- MOGAT1 (monoacylglycerol O-acyltransferase 1)
- LPL (lipoprotein lipase)
- PLB1 (phospholipase B1)
- P4HB (prolyl 4-hydroxylase subunit beta)
- DGAT2 (diacylglycerol O-acyltransferase 2)
- PNLIPRP1 (pancreatic lipase related protein 1)
- CPT1B (carnitine palmitoyltransferase 1B)
- APOB (apolipoprotein B)
- MOGAT3 (monoacylglycerol O-acyltransferase 3)
- MGLL (monoglyceride lipase)
- CPT2 (carnitine palmitoyltransferase 2)
- SLC27A1 (solute carrier family 27 member 1)
- MOGAT2 (monoacylglycerol O-acyltransferase 2)
- PNLIPRP2 (pancreatic lipase related protein 2 (gene/pseudogene))
- CETP (cholesteryl ester transfer protein)
- APOA1 (apolipoprotein A1)
- PNLIP (pancreatic lipase)
- DGAT1 (diacylglycerol O-acyltransferase 1)
- APOA5 (apolipoprotein A5)
- CD36 (CD36 molecule (CD36 blood group))
- CPT1A (carnitine palmitoyltransferase 1A)
- APOA4 (apolipoprotein A4)
- LIPA (lipase A, lysosomal acid type)
- APOC3 (apolipoprotein C3)
- LIPG (lipase G, endothelial type)
- PNPLA3 (patatin like domain 3, 1-acylglycerol-3-phosphate O-acyltransferase)

Link: http://www.hmdb.ca/metabolites/HMDB51801
